Organism: Homo sapiens
Source: Enrichr library GO Biological Process 2026
Set type: genes annotated to a Gene Ontology biological process
Resource: http://www.geneontology.org/

Genes (9):
- ELL (elongation factor for RNA polymerase II)
- ELL2 (elongation factor for RNA polymerase II 2)
- ELL3 (elongation factor for RNA polymerase II 3)
- ICE1 (interactor of little elongation complex ELL subunit 1)
- ICE2 (interactor of little elongation complex ELL subunit 2)
- LARP7 (La ribonucleoprotein 7, transcriptional regulator)
- MEPCE (methylphosphate capping enzyme)
- MYOD1 (myogenic differentiation 1)
- ZC3H8 (zinc finger CCCH-type containing 8)

Gene set: Positive Regulation of snRNA Transcription by RNA Polymerase II (GO:1905382)
